Organism: Homo sapiens
Source: LncTarD

Positively regulated targets (1):
- OLFM4 (olfactomedin 4): Colorectal cancer, transcriptional regulation, cell proliferation(+);cell invasion(+);cell migration(+);apoptosis process(-); PMID 33622275

Regulator (lncRNA or gene): AC005592.2 (SPRY4 antisense RNA 1)
